Organism: Homo sapiens
Source: ChEA3 tissue library, heart
Content: genes co-expressed with the factor in samples of this tissue

Co-expressed genes (300):
LAMP2 EXT2 SUMF1 PKD2 SNX33 SCARB2 SLC9D1 EVC PIGG FKBP9 CDH11 ANKIB1 MAN2B2 MMP2 GOLGA5 TBC1D20 DPP4 HDLBP POLH TIMP2 TPST1 STIMATE THBS2 GTF2H1 MAN1B1
ABCC1 SEMA3C RUNX1 BACE2 SEC31A DDR2 MMP14 IL10RB CLSTN1 PLBD2 TBC1D9B NCSTN SUMF2 CTTN MCFD2 ATP8B2 SEC24D USP40 SFRP4 AC090094.1 LIMA1 MRC2 CERCAM GLT8D2 TBC1D2B
DTD2 SFXN3 WDFY1 ADCY7 HEG1 MVP NIPAL2 BSDC1 HFE COL1A2 PCDHGB5 ANXA5 STAT1 LRP10 TTC7A CNTNAP1 BTBD19 ZFYVE1 KIF3B NPR2 SLC39A6 ASAP2 ERGIC1 SLC25A43 HHIPL1
CTIF TTC8 BTD ACVR1 NSF GALNT10 CYB561D1 ITGB1 RECK TMEM181 NNMT PIGV SLC2A10 TRAM2 GNS FAP CBLN3 SPOCK1 ATP2C1 TEP1 NAGLU RP11-686D22.7 CCDC80 MFSD1 LTBR
TWF1 EGFR GBA1 TNS3 EHD2 RP11-686D22.3 GLT8D1 LACC1 EVA1A CTD-2514C3.1 ADAM9 HGSNAT LOXL1 GSDME CALHM5 ATP10D VASN PRKCA BTN3A3 SUSD1 CROT GLIS3 NDEL1 MYOF EDA2R
GALNS VPS41 LIPA ACO1 IRAK4 FCHSD1 SEL1L3 COL5A2 TSHZ3 ANTXR1 MAP3K12 CFH GGCX SEC61A1 NAGPA IDUA CC2D1B RAB11FIP5 UBE2Z PAPSS2 AMOTL2 ABCC10 TRAF3 OAT THBS1
CD200 PDLIM2 COL4A4 PCDHGA12 ANKRD13A PLK3 ATRN MYO1B PLXNB2 CRK LAMP1 FKTN BZW1P2 LTBP2 ERLEC1 SEMA4F PML SHC3 APMAP CLCA2 SIDT2 ERCC5 DDB2 LBHD1 CALU
B4GALT1 RASA3 DNAI3 CNST MYO9B ITGB5 SNX25 ALDH1L2 FAS NIBAN2 EDIL3 PLXNA3 GBP3 BACE1 P4HB AKR1C3 TOR1B TRPA1 RP4-800G7.2 GOLGA2 FAM3C2P HRH1 RRBP1 CAPN2 NFKBIZ
BCAR3 HMGXB3 DCTD TM9SF1 TBC1D9 MYH13 GNG12 ACCS EDEM1 CNPY4 FEZ1 STX2 TPBG CD44 CLMP FNBP1 FBLN2 CCDC110 ZDHHC5 KIRREL1 GALNT5 FAM114A1 FIG4 TGOLN2 MBTPS1
SLC35B3 NT5C2 IKBKB PCYOX1 RABGEF1 NDST1 SLC16A4 SMG6 MICAL1 SRPRA RCN3 TNFAIP6 FN1 DUSP14 LAMB1 BGN FKBP14 SH2D4A RPN2 GALNT2 SMPD1 DNAAF8 GANAB SLC66A1LP DNASE2
DSTNP1 RNPEP SEC16A PLOD1 HIF1A PON2 SNX9 MOV10L1 FSTL1 PLOD3 USP35 MPZL1 GLS UGGT1 PLPPR2 MXRA8 TWSG1 NABP1 LDLRAP1 FKBP15 SLC35B2 STON1 MEGF6 CTSA IGF2R
TEKTIP1 PRUNE2 TRIM32 EPB41L2 SERAC1 VGLL3 RAB29 DOCK7 G6PD DRAM1 XPO6 TCTA RETREG2 SLC39A11 KCND2 COPG1 STT3A GLG1 OCRL CDK15 FANK1 GLMP OSMR BCL2L2-PABPN1 SHC1

Transcription factor: STAT2 (signal transducer and activator of transcription 2)
